# cell morphogenesis

Organism: Homo sapiens
Source: miEAA, miRPathDB GO Biological process mature

microRNAs (44):
- hsa-miR-1-3p
- hsa-miR-1-5p
- hsa-miR-101-3p
- hsa-miR-124-3p
- hsa-miR-126-3p
- hsa-miR-132-3p
- hsa-miR-135a-5p
- hsa-miR-141-3p
- hsa-miR-146a-5p
- hsa-miR-153-3p
- hsa-miR-155-5p
- hsa-miR-17-5p
- hsa-miR-199a-3p
- hsa-miR-19a-3p
- hsa-miR-200a-3p
- hsa-miR-200b-3p
- hsa-miR-200c-3p
- hsa-miR-203a-3p
- hsa-miR-205-5p
- hsa-miR-206
- hsa-miR-21-5p
- hsa-miR-218-5p
- hsa-miR-22-3p
- hsa-miR-222-3p
- hsa-miR-223-3p
- hsa-miR-29a-3p
- hsa-miR-29b-3p
- hsa-miR-29c-3p
- hsa-miR-30a-5p
- hsa-miR-30c-5p
- hsa-miR-31-3p
- hsa-miR-33b-5p
- hsa-miR-34a-5p
- hsa-miR-376c-3p
- hsa-miR-429
- hsa-miR-448
- hsa-miR-486-3p
- hsa-miR-487a-3p
- hsa-miR-574-3p
- hsa-miR-6132
- hsa-miR-663a
- hsa-miR-6836-5p
- hsa-miR-9-3p
- hsa-miR-9-5p
